# cortical microtubule organization (GO:0043622)

Organism: Mus musculus
Source: miEAA, GO Annotations indirect mature

microRNAs (15):
mmu-miR-1192, mmu-miR-136-5p, mmu-miR-15a-5p, mmu-miR-181a-5p, mmu-miR-1912-3p, mmu-miR-200a-3p, mmu-miR-200b-3p, mmu-miR-301b-3p, mmu-miR-425-5p, mmu-miR-466a-3p, mmu-miR-466d-3p, mmu-miR-495-3p, mmu-miR-541-5p, mmu-miR-669f-3p, mmu-miR-7b-5p
